# iron metabolism disease

Organism: Homo sapiens
Source: Rat Genome Database disease ontology annotations
Evidence codes: EXP inferred from experiment; IAGP association of genotype and phenotype; ISO sequence orthology

Disorders in the processing of iron in the body: its absorption, transport, storage, and utilization. (From Mosby's Medical, Nursing, & Allied Health Dictionary, 4th ed)

Genes annotated directly (6):
- CLU (clusterin): ISO PMID:18723004
- CP (ceruloplasmin): EXP from CTD PMID:16988052
- FTL (ferritin light chain): EXP from CTD PMID:16822677; IAGP from ClinVar PMID:10366790; IAGP from ClinVar PMID:11438811; 1 more
- HMOX1 (heme oxygenase 1): EXP from CTD PMID:9884342
- MON1A (MON1 vesicular trafficking associated A): EXP from CTD PMID:17632513
- TFRC (transferrin receptor): EXP from CTD PMID:17163184

Further genes annotated to more specific terms (83):
- SNCG (synuclein gamma)
- WDR45 (WD repeat domain 45)
- KRAS (KRas proto-oncogene, GTPase)
- PANK2 (pantothenate kinase 2)
- COASY (Coenzyme A synthase)
- DDX3X (DEAD-box helicase 3 X-linked)
- GNB2 (G protein subunit beta 2)
- STAB1 (stabilin 1)
- ALAS2 (5'-aminolevulinate synthase 2)
- GSTT1 (glutathione S-transferase theta 1)
- B2M (beta-2-microglobulin)
- DCAF17 (DDB1 and CUL4 associated factor 17)
- HFE (homeostatic iron regulator)
- UNC93B1 (unc-93B1 regulator of TLR signaling)
- F7 (coagulation factor VII)
- SLC11A2 (solute carrier family 11 member 2)
- GSR (glutathione-disulfide reductase)
- CDK13 (cyclin dependent kinase 13)
- AKR1D1 (aldo-keto reductase family 1 member D1)
- GGT1 (gamma-glutamyltransferase 1)
- CST3 (cystatin C)
- APP (amyloid beta precursor protein)
- C1QA (complement C1q A chain)
- CRAT (carnitine O-acetyltransferase)
- SLC4A1 (solute carrier family 4 member 1 (Diego blood group))
- RNU6ATAC (RNA, U6atac small nuclear)
- TMPRSS6 (transmembrane serine protease 6)
- CRP (C-reactive protein)
- LRP2 (LDL receptor related protein 2)
- SLC40A1 (solute carrier family 40 member 1)
- SLC2A1 (solute carrier family 2 member 1)
- HP (haptoglobin)
- SNCB (synuclein beta)
- SOD1 (superoxide dismutase 1)
- PTEN (phosphatase and tensin homolog)
- IL6 (interleukin 6)
- FA2H (fatty acid 2-hydroxylase)
- COL17A1 (collagen type XVII alpha 1 chain)
- TF (transferrin)
- ATP7A (ATPase copper transporting alpha)
- GSTM1 (glutathione S-transferase mu 1)
- TFR2 (transferrin receptor 2)
- STUB1 (STIP1 homology and U-box containing protein 1)
- BMP6 (bone morphogenetic protein 6)
- HJV (hemojuvelin BMP co-receptor)
- IREB2 (iron responsive element binding protein 2)
- REPS1 (RALBP1 associated Eps domain containing 1)
- MPO (myeloperoxidase)
- EPAS1 (endothelial PAS domain protein 1)
- LOC130065345
- ENTPD1 (ectonucleoside triphosphate diphosphohydrolase 1)
- ECHS1 (enoyl-CoA hydratase, short chain 1)
- GLDC (glycine decarboxylase)
- GPX1 (glutathione peroxidase 1)
- CRYBA1 (crystallin beta A1)
- EYA1 (EYA transcriptional coactivator and phosphatase 1)
- ATP2A2 (ATPase sarcoplasmic/endoplasmic reticulum Ca2+ transporting 2)
- MB (myoglobin)
- TNF (tumor necrosis factor)
- HCFC1 (host cell factor C1)
- SCN2A (sodium voltage-gated channel alpha subunit 2)
- HAMP (hepcidin antimicrobial peptide)
- MAPT (microtubule associated protein tau)
- MYO18A (myosin XVIIIA)
- STAT1 (signal transducer and activator of transcription 1)
- ITGA2 (integrin subunit alpha 2)
- C19orf12 (chromosome 19 open reading frame 12)
- MT-TS1 (mitochondrially encoded tRNA serine 1 (UCN))
- SNCA (synuclein alpha)
- PIGA (phosphatidylinositol glycan anchor biosynthesis class A)
- ALAD (aminolevulinate dehydratase)
- NOX1 (NADPH oxidase 1)
- KAT5 (lysine acetyltransferase 5)
- SOX5 (SRY-box transcription factor 5)
- FTH1 (ferritin heavy chain 1)
- SMC1A (structural maintenance of chromosomes 1A)
- BMP2 (bone morphogenetic protein 2)
- BCS1L (BCS1 ubiquinol-cytochrome c reductase complex chaperone)
- LOC126863256
- ATP13A2 (ATPase cation transporting 13A2)
- PON1 (paraoxonase 1)
- PLA2G6 (phospholipase A2 group VI)
- FN1 (fibronectin 1)

Identifier: DOID:2351
Synonyms: disorder of iron metabolism; iron disorder; iron metabolism disorder; iron metabolism disorders
Parent terms: is a mineral metabolism disease
Child terms with annotated genes: aceruloplasminemia (2); neurodegeneration with brain iron accumulation (22); iron deficiency anemia (40); Hyperferritinemia (3); L-Ferritin Deficiency (1); Iron Overload (34); Heme Oxygenase 1 Deficiency (1)
